Phenotype: cocaine preference
Species: Mus musculus
Database: Mouse Genome Informatics, Mammalian Phenotype annotations of single-gene genotypes
Description: predilection to ingest cocaine over other substances
Identifier: MP:0001988
Parent terms: is a preference for addictive substance; is a abnormal cocaine self-administration

Genes whose perturbation gives this phenotype (1):
- Grm2 (glutamate receptor, metabotropic 2): Grm2<tm1Nak>/Grm2<tm1Nak> PMID:15753323
